# Arsenic Poisoning

Organism: Homo sapiens
Source: Comparative Toxicogenomics Database

Marker or mechanism genes (65):
- AQP9 (aquaporin 9): PMID 19805235
- UBE2E1 (ubiquitin conjugating enzyme E2 E1): PMID 16835338
- ERCC1 (ERCC excision repair 1, endonuclease non-catalytic subunit): PMID 12569548
- CCL4 (C-C motif chemokine ligand 4): PMID 16835338
- ERCC3 (ERCC excision repair 3, TFIIH core complex helicase subunit): PMID 12569548
- RGS1 (regulator of G protein signaling 1): PMID 16835338
- AKAP9 (A-kinase anchoring protein 9): PMID 16835338
- IL1B (interleukin 1 beta): PMID 16835338
- ZNF331 (zinc finger protein 331): PMID 16835338
- ZNF267 (zinc finger protein 267): PMID 16835338
- TRA2A (transformer 2 alpha homolog): PMID 16835338
- HSPA1B (heat shock protein family A (Hsp70) member 1B): PMID 16835338
- PFKFB3 (6-phosphofructo-2-kinase/fructose-2,6-biphosphatase 3): PMID 16835338
- N4BP2L2 (NEDD4 binding protein 2 like 2): PMID 16835338
- CXCL3 (C-X-C motif chemokine ligand 3): PMID 16835338
- IL1RN (interleukin 1 receptor antagonist): PMID 16835338
- GOLGA4 (golgin A4): PMID 16835338
- ERCC4 (ERCC excision repair 4, endonuclease catalytic subunit): PMID 12569548
- NDUFB8 (NADH:ubiquinone oxidoreductase subunit B8): PMID 16835338
- AS3MT (arsenite methyltransferase): PMID 21447609, 26366667, 35226250
- INPP5A (inositol polyphosphate-5-phosphatase A): PMID 25759212
- KCNJ2 (potassium inwardly rectifying channel subfamily J member 2): PMID 16835338
- IER3 (immediate early response 3): PMID 16835338
- USP13 (ubiquitin specific peptidase 13): PMID 16835338
- MINPP1 (multiple inositol-polyphosphate phosphatase 1): PMID 16835338
- MIR145 (microRNA 145): PMID 29705342
- GADD45B (growth arrest and DNA damage inducible beta): PMID 16835338
- CD83 (CD83 molecule): PMID 16835338
- SSBP1 (single stranded DNA binding protein 1): PMID 16835338
- PIAS1 (protein inhibitor of activated STAT 1): PMID 16835338
- TRAPPC10 (trafficking protein particle complex subunit 10): PMID 16835338
- TNIK (TRAF2 and NCK interacting kinase): PMID 16835338
- PNP (purine nucleoside phosphorylase): PMID 18414634
- USO1 (USO1 vesicle transport factor): PMID 16835338
- ZFAND6 (zinc finger AN1-type containing 6): PMID 16835338
- CCL20 (C-C motif chemokine ligand 20): PMID 16835338
- ATXN7 (ataxin 7): PMID 16835338
- SRP68 (signal recognition particle 68): PMID 16835338
- TNFAIP6 (TNF alpha induced protein 6): PMID 16835338
- CRP (C-reactive protein): PMID 22521605
- SKIL (SKI like proto-oncogene): PMID 16835338
- CD44 (CD44 molecule (IN blood group)): PMID 16835338
- METTL14 (methyltransferase 14, N6-adenosine-methyltransferase non-catalytic subunit): PMID 35226250
- CCRL2 (C-C motif chemokine receptor like 2): PMID 16835338
- TNF (tumor necrosis factor): PMID 16835338
- MT1A (metallothionein 1A): PMID 19953893
- RUFY3 (RUN and FYVE domain containing 3): PMID 16835338
- NR4A2 (nuclear receptor subfamily 4 group A member 2): PMID 16835338
- CXCL2 (C-X-C motif chemokine ligand 2): PMID 16835338
- TP53 (tumor protein p53): PMID 18621066, 19203779
- SOX18 (SRY-box transcription factor 18): PMID 16835338
- KRT10 (keratin 10): PMID 19953893
- PELI1 (pellino E3 ubiquitin protein ligase 1): PMID 16835338
- RFX3 (regulatory factor X3): PMID 16835338
- SOD2 (superoxide dismutase 2): PMID 16835338
- IGF2BP2 (insulin like growth factor 2 mRNA binding protein 2): PMID 35226250
- CCL3L3 (C-C motif chemokine ligand 3 like 3): PMID 16835338
- PTX3 (pentraxin 3): PMID 16835338
- IL1A (interleukin 1 alpha): PMID 16835338
- NLRP3 (NLR family pyrin domain containing 3): PMID 35226250
- MTHFR (methylenetetrahydrofolate reductase): PMID 24384392
- TAF1D (TATA-box binding protein associated factor, RNA polymerase I subunit D): PMID 16835338
- PDE4B (phosphodiesterase 4B): PMID 16835338
- SFPQ (splicing factor proline and glutamine rich): PMID 16835338
- ID2 (inhibitor of DNA binding 2): PMID 16835338

Therapeutic target genes (1):
- AS3MT (arsenite methyltransferase): PMID 21447609, 26366667, 35226250

Identifier: MESH:D020261
